oligopeptide transmembrane transport
Pseudomonas aeruginosa PAO1, Gene Ontology annotations

The process in which an oligopeptide is transported across a membrane. Oligopeptides are molecules that contain a small number (2 to 20) of amino-acid residues connected by peptide linkages.

Identifier: GO:0035672
Synonyms: oligopeptide membrane transport
Parent terms: is a oligopeptide transport; is a transmembrane transport
Child terms with annotated genes: dipeptide transmembrane transport (4)
Aspect: biological process
Evidence codes: IBA biological aspect of ancestor; IEA electronic annotation

Genes annotated directly (1):
- PA3934 (hypothetical protein): involved in, IEA

Genes annotated directly: involved in, IBA (4):
- PA1807 (ABC transporter ATP-binding protein)
- PA1808 (ABC transporter permease)
- PA2060 (ABC transporter permease)
- PA2061 (ABC transporter ATP-binding protein)

Further genes annotated to more specific terms (4):
PA4503 PA4504 PA4505 PA4506
